Relations of Homo sapiens TXLNGY in MSigDB transcription factor motif sets, through Pathway Commons

TXLNGY has its expression controlled by HSF1; HSF2; NF1; TEAD1.